# toll-like receptor 8 signaling pathway (GO:0034158)

Organism: Mus musculus
Source: miEAA, GO Annotations indirect mature

microRNAs (5):
- mmu-miR-489-3p
- mmu-miR-31-5p
- mmu-miR-203-3p
- mmu-miR-150-5p
- mmu-miR-124-3p
